# protein import into nucleus

Organism: Rattus norvegicus
Source: Gene Ontology annotations
Aspect: biological process
Evidence codes: IBA biological aspect of ancestor; IDA direct assay; IEA electronic annotation; IMP mutant phenotype; ISO sequence orthology; ISS sequence or structural similarity; TAS traceable author statement

The directed movement of a protein from the cytoplasm to the nucleus.

Genes annotated directly (28):
- Agt (angiotensinogen): involved in, IDA PMID:21376054
- Akirin2 (akirin 2): involved in, ISS; ISO
- Cfl1 (cofilin 1): involved in, IMP PMID:12566455
- Dyrk1a (dual specificity tyrosine phosphorylation regulated kinase 1A): involved in, IDA PMID:21273244
- Gckr (glucokinase regulator): acts upstream of or within, ISO | involved in, IDA PMID:10601273; IEA
- Heatr3 (HEAT repeat containing 3): involved in, IBA; IEA; ISO
- Hikeshi (heat shock protein nuclear import factor hikeshi): involved in, ISS; IBA; ISO
- Hspa8 (heat shock protein family A (Hsp70) member 8): involved in, IMP PMID:8892974
- Ipo13 (importin 13): acts upstream of or within, ISO | involved in, IMP PMID:16809634; IBA; IEA
- Ipo4 (importin 4): involved in, IEA; IBA; ISO
- Ipo9 (importin 9): acts upstream of or within, ISO | involved in, IBA; IEA; ISO
- Kpna2 (karyopherin subunit alpha 2): acts upstream of or within, ISO | involved in, TAS PMID:11988093; IEA; ISO
- Kpna2l1 (karyopherin subunit alpha 2 like 1): acts upstream of or within, ISO | involved in, TAS PMID:11988093; IEA; ISO
- Kpna4 (karyopherin subunit alpha 4): acts upstream of or within, ISO | involved in, IEA; ISO
- Kpna6 (karyopherin subunit alpha 6): acts upstream of or within, ISO | involved in, IEA
- Kpnb1 (karyopherin subunit beta 1): acts upstream of or within, ISO | involved in, IEA; ISS; IBA; ISO
- Nfatc3 (nuclear factor of activated T-cells 3): involved in, IDA PMID:21273244
- Nup188 (nucleoporin 188): involved in, IBA; IEA; ISO
- Nup62 (nucleoporin 62): involved in, IMP PMID:11266456; IBA
- Nup98 (nucleoporin 98 and 96 precursor): involved in, IMP PMID:7736573; IBA
- Nutf2 (nuclear transport factor 2): acts upstream of or within, ISO | involved in, IMP PMID:9822603; IBA; IEA; ISO
- Ppp3ca (protein phosphatase 3 catalytic subunit alpha): acts upstream of or within, ISO | involved in, IDA PMID:21273244
- Prickle1 (prickle planar cell polarity protein 1): involved in, IDA PMID:14645515; IBA; ISO
- Pttg1ip (PTTG1 interacting protein): involved in, IBA; IEA; ISO
- Ran (RAN, member RAS oncogene family): acts upstream of or within, ISO | involved in, TAS PMID:12211070; ISS; IBA; ISO
- Ranbp6 (RAN binding protein 6): involved in, IEA; IBA
- Stat3 (signal transducer and activator of transcription 3): involved in, ISS; IEA; ISO
- Tnpo2 (transportin 2): acts upstream of or within, ISO | involved in, IEA; IBA

Genes annotated directly: involved in, ISO (14):
Adar Appl1 Atf2 Bcl3 E2f3 Gpn3 Il33 Mmp12 Npm1 Phb2 Sirt6 Stk3 Tpr Traf3ip2

Genes annotated directly: involved in, IEA (9):
- Nutf2l1 (nuclear transport factor 2 like 1)
- Kpna1 (karyopherin subunit alpha 1)
- Kpna3 (karyopherin subunit alpha 3)
- Kpna7 (karyopherin subunit alpha 7)
- Snupn (snurportin 1)
- 1700009N14Rikl (RIKEN cDNA 1700009N14 gene like)
- ENSRNOG00000069417
- Tmco6 (transmembrane and coiled-coil domains 6)
- Kpna5 (karyopherin subunit alpha 5)

Genes annotated directly: acts upstream of or within, ISO | involved in, IBA (5):
Rpain, Nup214, Ipo7, Sprn, Nup155

Genes annotated directly: acts upstream of or within, ISO (30):
- Tsc2 (TSC complex subunit 2)
- Phip (PHIP subunit of CUL4-Ring ligase complex)
- Bmal1 (basic helix-loop-helix ARNT like 1)
- Lrrk2 (leucine-rich repeat kinase 2)
- Six3 (SIX homeobox 3)
- Syk (spleen associated tyrosine kinase)
- Abra (actin-binding Rho activating protein)
- Nr4a1 (nuclear receptor subfamily 4, group A, member 1)
- Cwh43 (cell wall biogenesis 43 C-terminal homolog)
- Kcnq2 (potassium voltage-gated channel subfamily Q member 2)
- Drd1 (dopamine receptor D1)
- Pik3r1 (phosphoinositide-3-kinase regulatory subunit 1)
- Nos3 (nitric oxide synthase 3)
- Kcnq3 (potassium voltage-gated channel subfamily Q member 3)
- Txnip (thioredoxin interacting protein)
- Cry2 (cryptochrome circadian regulator 2)
- Cdkn1a (cyclin-dependent kinase inhibitor 1A)
- Ddx5 (DEAD-box helicase 5)
- Ing1 (inhibitor of growth family, member 1)
- Pola2 (DNA polymerase alpha 2, accessory subunit)
- Six2 (SIX homeobox 2)
- Agap3 (ArfGAP with GTPase domain, ankyrin repeat and PH domain 3)
- Tp53 (tumor protein p53)
- Nfkbia (NFKB inhibitor alpha)
- Mbtps1 (membrane-bound transcription factor peptidase, site 1)
- Pml (PML nuclear body scaffold)
- Med1 (mediator complex subunit 1)
- Spg11 (SPG11 vesicle trafficking associated, spatacsin)
- Lmna (lamin A/C)
- Fgf9 (fibroblast growth factor 9)

Genes annotated directly: involved in, IBA (16):
- Pom121 (POM121 transmembrane nucleoporin)
- Nup153 (nucleoporin 153)
- Ipo8 (importin 8)
- Fam53b (family with sequence similarity 53, member B)
- Nup85 (nucleoporin 85)
- Nup50 (nucleoporin 50)
- Nup88 (nucleoporin 88)
- Nup107 (nucleoporin 107)
- Nup62cl (nucleoporin 62 C-terminal like)
- Nup133 (nucleoporin 133)
- Fam53c (family with sequence similarity 53, member C)
- Nup93 (nucleoporin 93)
- Nup160 (nucleoporin 160)
- Pom121l2 (POM121 transmembrane nucleoporin-like 2)
- Sec13 (SEC13, nuclear pore and COPII component)
- Rasl2-9 (RAS-like, family 2, locus 9)

Genes annotated directly: involved in, IEA; ISO (11):
- Tnpo3 (transportin 3)
- Notch1 (notch receptor 1)
- Gpn1 (GPN-loop GTPase 1)
- Elavl1 (ELAV like RNA binding protein 1)
- Tert (telomerase reverse transcriptase)
- Appl2 (adaptor protein, phosphotyrosine interacting with PH domain and leucine zipper 2)
- Tnpo1 (transportin 1)
- Eif4enif1 (eukaryotic translation initiation factor 4E nuclear import factor 1)
- Ipo5 (importin 5)
- Stk4 (serine/threonine kinase 4)
- Sqstm1 (sequestosome 1)

Shown not to apply (1):
- Tpr : involved in, ISS; ISO

Further genes annotated to more specific terms (3):
Nup35, Nup54, Ranbp2

Identifier: GO:0006606
Synonyms: establishment of protein localization to nucleus; protein import into cell nucleus; protein nucleus import; protein transport from cytoplasm to nucleus
Parent terms: is a intracellular protein transport; is a protein localization to nucleus; is a import into nucleus; is a establishment of protein localization to organelle
Child terms with annotated genes: NLS-bearing protein import into nucleus (14); ribosomal protein import into nucleus (2)
